Organism: Homo sapiens
Source: ChEA3 tissue library, fibroblast
Content: genes co-expressed with the factor in samples of this tissue

Co-expressed genes (300):
ZNF687 AFDN CRKL EIF4B DDX17 NSD1 LRBA NUFIP2 KDM1A ACACA CNOT1 DUSP16 MTOR MEX3C PKP4 TCF20 RCC2 CHD8 GOLGA2P7 POLR1A EPB41 CHD4 UBR5 GTF2I SETD5
ACIN1 BTAF1 DENND11 EEF2 PBX2 RPL4 AMER1 NUP205 MBTD1 URB1 SMARCD1 SF3B3 KDM5B USP9X HTT EP300 PRR14L SEMA4C FAM169A CKMT1B ZNF532 RIMS4 CELSR3 HSD17B4 ALMS1
WSCD1 RPL7A WDR82 JMJD1C TAF4B LIN28B DDX39B PUM1 KDM4A RBM12 ECPAS CBX2 ZBTB39 BRD2 GPR27 ACVR2B TBC1D16 BCR CKMT1A JADE1 STK26 PANK3 AIF1L JPH1 FAM53C
ATF4 GTPBP1 ZNF609 SMARCC1 COPG2 ARHGEF11 STK35 TOMM20 XPO1 SALL2 GCN1 VARS2 POU2F1 RCOR2 FEM1B HUWE1 ADAR MYSM1 RPRD1A PDE7A TC2N FGFR2 GPBP1L1 PRPF8 EIF4EBP2
ZNF646 BCL9 MAP7 PLCG1 PDPR SMCR8 RP5-862P8.2 SP1 HIC2 LRP6 F11R HOOK1 FBXL19 GRK3 AKAP8L HNRNPL CCDC88C ZNF496 UBR4 CECR2 MEX3A MDN1 NUP98 PTPRG TNRC6A
PHLPP1 TNKS SPTBN2 ZNF398 ADAM22 PTPRS CACHD1 CELF1 USP24 UGT8 IGF2BP1 CPSF7 TOP2B KDM6A ATXN1L PPM1E XPO5 PRRC2A LIG3 FNBP1L ARFGEF1 SFSWAP ESRP1 COBL SMG5
RPL12 LLGL1 CXADR DDB1 NBEAL2 N4BP3 HEATR1 ADD2 DDX6 MID1IP1 RP11-263C24.3 RBM12B GTF3C1 DHX9 CHD7 ZNF24 LRIG1 BCOR UBE4B ZBED10P LIN28A CDC25A NKAIN1 CAD CACNA1B
NUP210 RNF220 RP11-1070B7.3 DENND1C TBC1D4 HNRNPU DIPK1B PPM1H GRHL2 ADCY1 HTR7 CRIP3 SINHCAF ATXN7L3 EPB41L4B SREBF2 RPL26 LSM14A DSG2 CTD-2230M5.3 GABRB3 P2RY1 GTF3C4 PRKDC AKAP1
TRIM24 POGK TET1 NUP153 VANGL2 PROM1 TUBB2B RAB11FIP4 TRIM71 TRRAP AMBRA1 MTA1 RFWD3 ADGRL2 AC121251.1 LARGE1 IL17RD SLAIN1 PHC1 DCAF8 ARL5B NELL2 PLCH1 ATP8A1 MAML1
LARS1 POGZ ARHGAP19 MAPK6 ROBO1 NBAS PIP5K1A SCAP GRID2 ZBTB12 FHIP1A KDM5C FAM131B ARHGAP45 CDS1 KDF1 VRTN FOXK2 SEPTIN14P17 TICRR PRSS45P RP11-554D14.2 PROK2 CMTM4 ANP32A
LRATD2 ZMYM3 SORL1 NR2C2 KIF21B ZKSCAN8 SCAF8 PEX5 PHF21B HIRA SMAD4 PARP1 EMX1 CKAP5 GIGYF1 TTC9 OR1K1 MAZ ILF3 FRAS1 JARID2 CASC3 ZFP42 EXTL3 CTD-2623N2.3
OR10A2 SYT6 MAL2 PRKAB2 SALL4 PYGO2 GRIP1 AQP4 ZIC2 CHML CSDE1 CCNB1IP1 PROKR1 SEPTIN3 ANKRD17 ANAPC1 BRD1 SNRNP200 ZNF711 XPO7 PATZ1 ZBTB37 EPHB4 EHMT2 IPO5

Transcription factor: SETDB1 (SET domain bifurcated histone lysine methyltransferase 1)
